Gene set: Dex treated
Species: Homo sapiens
Database: Enrichr library Enrichr Users Contributed Lists 2020
Set type: gene lists contributed by users
Resource: https://maayanlab.cloud/Enrichr

Genes (18):
- MOB3B (MOB kinase activator 3B)
- ZBTB16 (zinc finger and BTB domain containing 16)
- SAA2 (serum amyloid A2)
- PER1 (period circadian regulator 1)
- TMT1A (thiol methyltransferase 1A)
- SAA1 (serum amyloid A1)
- HIF3A (hypoxia inducible factor 3 subunit alpha)
- TSC22D3 (TSC22 domain family member 3)
- PDK4 (pyruvate dehydrogenase kinase 4)
- ITGA10 (integrin subunit alpha 10)
- PER3 (period circadian regulator 3)
- MAOA (monoamine oxidase A)
- FKBP5 (FKBP prolyl isomerase 5)
- FST (follistatin)
- PTK2B (protein tyrosine kinase 2 beta)
- OCA2 (OCA2 melanosomal transmembrane protein)
- OLAH (oleoyl-ACP hydrolase)
- AOX1 (aldehyde oxidase 1)
